Cell type: Fibroblast, Choroid
Species: Homo sapiens
Database: CellMarker 2.0
Cell Ontology: CL:0000057
Papers: Single-cell transcriptomics of the human retinal pigment epithelium and choroid in health and macular degeneration. Proceedings of the National Academy of Sciences of the United States of America 2019 (PMID 31712411)
Tissue: Choroid
Condition: normal

Marker genes (1):
- FBLN1 (fibulin 1): experiment (PMID 31712411)
